Organism: Drosophila melanogaster
Source: FlyEnrichr library GO Biological Process GeneRIF Predicted zscore
Set type: genes predicted for the term from their co-expression with genes already linked to it

Genes (11):
BubR1, Cap-D2, Chro, CoRest, Klp61F, Nup154, pav, pds5, rod, Spc105R, Sym

Gene list: negative regulation of chromatin binding (GO:0035562)
